# Hyperimmunoglobulinemia D

Organism: Homo sapiens
Source: DisGeNET, all sources
Class: Disease or Syndrome

Score 0.3 or more (2):
- MVK (mevalonate kinase)
- HMGCR (3-hydroxy-3-methylglutaryl-CoA reductase)

Score below 0.1, mostly text-mined (10):
- TNF (tumor necrosis factor)
- TNFRSF1A (TNF receptor superfamily member 1A)
- NLRP3 (NLR family pyrin domain containing 3)
- IL1B (interleukin 1 beta)
- MEFV (MEFV innate immunity regulator, pyrin)
- IL1A (interleukin 1 alpha)
- FDFT1 (farnesyl-diphosphate farnesyltransferase 1)
- IL1RN (interleukin 1 receptor antagonist)
- SAA1 (serum amyloid A1)
- NOD2 (nucleotide binding oligomerization domain containing 2)

UMLS: C0398691
